Spi1 (Spi-1 proto-oncogene)
Mus musculus, TransmiR v3, literature

Activated microRNAs (10):
- mmu-mir-142: PMID 23509362
- mmu-mir-146a: PMID 25904598
- mmu-mir-147: macrophages, ChIP; bone marrow-derived macrophages, ChIP; PMID 29133016
- mmu-mir-155: bone marrow-derived macrophages, ChIP; macrophages, ChIP; PMID 29133016
- mmu-mir-191: PMID 25094047
- mmu-mir-21: PMID 24421386
- mmu-mir-22: PMID 24421386
- mmu-mir-223: PMID 24421386
- mmu-mir-29c: hepatic stellate cells, ChIP; PMID 29162670
- mmu-mir-34a: hepatic stellate cells, ChIP; PMID 24421386, 29162670
